17178894-Table1
Homo sapiens, Harmonizome dataset GeneSigDB Published Gene Signatures

Study: PMID:17178894
Link: http://genesigdb.org/genesigdb/signaturedetail.jsp?signatureId=17178894-Table1
Set type: PubMedID
Association: gene-PubMedID associations by PubMedID of publication reporting gene signature
Measurement: association by data aggregation

Genes (103):
DUSP6, TGFBR2, S100A6, FGFR2, IGF2R, GAS6, TNFAIP8, ANXA4, PKIA, TGFB1I1, TNFRSF21, EPHB2, CXCL12, TGFA, SOCS6, WNT6, PRKACB, CISH, APH1A, OSMR, ADAM17, DUSP5, ID1, PRKACA, BMPR2,
ANXA6, TNFSF10, IL11RA, LRP6, PSEN1, S100P, ERBB3, ANXA10, CTNNB1, IL1RAP, ID3, WNT5A, IL17D, VEGFA, TNFRSF12A, MAML2, CAV2, LIFR, SOCS2, KITLG, NOTCH2NLA, EPHA7, PRKAR2A, TNFSF12-TNFSF13, IL13RA1,
S100A4, TNFRSF25, WNT11, CXCR4, SOCS3, S100A13, EPHA2, NOTCH2, TNFRSF10B, JAG1, TOB2, DUSP23, LRP5, S100A14, ANGPTL6, FGFR4, ID4, TNFAIP2, FGF13, S100A16, ANXA1, TNFRSF19, ANXA11, PKIG, IFNGR1,
ID2, INHBB, TNFRSF11B, TNFRSF1A, PRKAR2B, EGFR, EPHB3, ERBB2, EFNB2, EPHB6, FZD7, TOB1, TGFBR3, CXCL8, PKIB, IL1R1, IL6ST, JAG2, DUSP4, TGFB2, IL1A, ANXA9, EPHA4, CAV1, S100A11,
FLT3LG, ANGPTL4, ANXA3
